GO term: cardiac fibroblast cell development
Species: Mus musculus
Database: Gene Ontology annotations
Description: The process whose specific outcome is the progression of a cardiac fibroblast over time, from its formation to the mature state. A cardiac fibroblast is a connective tissue cell of the heart which secretes an extracellular matrix rich in collagen and other macromolecules.
Identifier: GO:0060936
Parent terms: is a cardiac cell development; part of cardiac fibroblast cell differentiation
Child terms with annotated genes: epicardium-derived cardiac fibroblast cell development (3)
Aspect: biological process
Evidence codes: IEA electronic annotation; ISO sequence orthology

Genes annotated directly (2):
- Acvr1b (activin A receptor, type 1B): involved in, ISO
- Inhba (inhibin beta-A): involved in, ISO; IEA

Further genes annotated to more specific terms (3):
Pdcd4 Spry1 Tgfbr3
